Disease: infantile liver failure syndrome
Species: Danio rerio
Database: Alliance of Genome Resources disease annotations
Description: A syndrome that is characterized by acute liver failure, that occurs in the first year of life, which manifests with failure to thrive, hypotonia, moderate global developmental delay, seizures, abnormal liver function tests, microcytic anemia and elevated serum lactate.
Identifier: DOID:0080716
Parent terms: is a syndrome; is a Acute Liver Failure
Child terms with annotated genes: infantile liver failure syndrome 1 (2)
Evidence codes: IEA electronic annotation

Associated genes (3):
- nbas (NBAS subunit of NRZ tethering complex): implicated via orthology, IEA based on NBAS (Hsa)
- trmu (tRNA 5-methylaminomethyl-2-thiouridylate methyltransferase): implicated via orthology, IEA based on TRMU (Hsa)
- rint1 (RAD50 interactor 1): implicated via orthology, IEA based on RINT1 (Hsa)

Further genes annotated to more specific terms (2):
- lars1a (leucyl-tRNA synthetase 1a)
- lars1b (leucyl-tRNA synthetase 1b)
